Organism: Homo sapiens
Source: Human Phenotype Ontology gene annotations

Genes with this phenotype in their diseases (2):
- HRAS (HRas proto-oncogene, GTPase): Woolly hair nevus (ORPHA:79414, very frequent)
- PPP1R13L (protein phosphatase 1 regulatory subunit 13 like): arrhythmogenic cardiomyopathy with variable ectodermal abnormalities (OMIM:620519, 4/11)

Phenotype: Woolly scalp hair
The presence of wooly hair on the scalp. The term wooly hair refers to an abnormal variant of hair that is fine, with tightly coiled curls, and often hypopigmented. Optical microscopy may reveal the presence of tight spirals and a clear diameter reduction as compared with normal hair. Electron microscopy may show flat, oval hair shafts with reduced transversal diameter.
Identifier: HP:0040149
Synonyms: Wooly scalp hair
Parent terms: is a Woolly hair
